Set: PMC9096128-Table 1.docx-0-ALK ALK
Species: Homo sapiens
Database: Enrichr library Rummagene kinases
Study: PMC9096128
Set type: gene sets mined from supplementary tables of open-access papers
Resource: https://rummagene.com/

Genes (20):
BCL2L11, CARD11, CDK4, CSMD3, EP300, ESR1, FGFR1, GRIN2A, IDH2, KDM6A, LRP1B, MSH2, NF1, PALB2, PIK3R1, PTPRD, RARA, SMAD4, STK11, U2AF1
